Organism: Drosophila melanogaster
Source: TransmiR v3, ChIP-seq

Level 1: binding at a predicted promoter (168):
dme-bantam, dme-let-7, dme-mir-10, dme-mir-100, dme-mir-1000, dme-mir-1001, dme-mir-1003, dme-mir-1004, dme-mir-1005, dme-mir-1006, dme-mir-1009, dme-mir-1010, dme-mir-1012, dme-mir-1013, dme-mir-1015, dme-mir-1017, dme-mir-10404, dme-mir-11, dme-mir-11182, dme-mir-12, dme-mir-124, dme-mir-125, dme-mir-13a, dme-mir-13b-1, dme-mir-13b-2,
dme-mir-14, dme-mir-184, dme-mir-190, dme-mir-2279, dme-mir-2280, dme-mir-2282, dme-mir-2283, dme-mir-2489, dme-mir-2491, dme-mir-2492, dme-mir-2493, dme-mir-2495, dme-mir-2496, dme-mir-2498, dme-mir-2500, dme-mir-252, dme-mir-263a, dme-mir-275, dme-mir-276a, dme-mir-276b, dme-mir-277, dme-mir-278, dme-mir-279, dme-mir-280, dme-mir-281-1,
dme-mir-281-2, dme-mir-282, dme-mir-283, dme-mir-284, dme-mir-287, dme-mir-2a-1, dme-mir-2a-2, dme-mir-2b-1, dme-mir-2b-2, dme-mir-2c, dme-mir-303, dme-mir-304, dme-mir-305, dme-mir-306, dme-mir-307a, dme-mir-308, dme-mir-310, dme-mir-311, dme-mir-312, dme-mir-313, dme-mir-315, dme-mir-317, dme-mir-31b, dme-mir-33, dme-mir-34,
dme-mir-3641, dme-mir-3642, dme-mir-3643, dme-mir-3644, dme-mir-3645, dme-mir-4910, dme-mir-4913, dme-mir-4914, dme-mir-4915, dme-mir-4940, dme-mir-4941, dme-mir-4943, dme-mir-4944, dme-mir-4945, dme-mir-4946, dme-mir-4948, dme-mir-4949, dme-mir-4951, dme-mir-4952, dme-mir-4953, dme-mir-4954, dme-mir-4955, dme-mir-4956, dme-mir-4957, dme-mir-4958,
dme-mir-4959, dme-mir-4960, dme-mir-4961, dme-mir-4962, dme-mir-4964, dme-mir-4965, dme-mir-4967, dme-mir-4968, dme-mir-4969, dme-mir-4972, dme-mir-4973, dme-mir-4974, dme-mir-4977, dme-mir-4978, dme-mir-4980, dme-mir-4981, dme-mir-4982, dme-mir-4984, dme-mir-4985, dme-mir-4987, dme-mir-7, dme-mir-79, dme-mir-8, dme-mir-927, dme-mir-929,
dme-mir-92a, dme-mir-92b, dme-mir-932, dme-mir-9369, dme-mir-9370, dme-mir-9371, dme-mir-9372, dme-mir-9373, dme-mir-9374, dme-mir-9375, dme-mir-9377, dme-mir-9378, dme-mir-9379, dme-mir-9380, dme-mir-9382, dme-mir-9384, dme-mir-9385, dme-mir-9388, dme-mir-954, dme-mir-965, dme-mir-966, dme-mir-967, dme-mir-970, dme-mir-972, dme-mir-973,
dme-mir-974, dme-mir-980, dme-mir-982, dme-mir-986, dme-mir-987, dme-mir-991, dme-mir-992, dme-mir-993, dme-mir-995, dme-mir-996, dme-mir-997, dme-mir-998, dme-mir-999, dme-mir-9a, dme-mir-9b, dme-mir-9c, dme-mir-iab-4, dme-mir-iab-8

Transcription factor: ph-d (polyhomeotic distal)
